Organism: Rattus norvegicus
Source: Rat Genome Database disease ontology annotations
Evidence codes: ISO sequence orthology

Genes annotated directly (3):
- Adss1 (adenylosuccinate synthase 1): ISO from ClinVar PMID:25741868
- Atp13a2 (ATPase cation transporting 13A2): ISO from ClinVar PMID:25741868
- Drd5 (dopamine receptor D5): ISO from CTD PMID:11781417; ISO PMID:11781417

Further genes annotated to more specific terms (1):
Fbxo7

Disease: blepharospasm
A focal dystonia that is characterized by the involuntary, forcible contraction of the muscles controlling eye blinks.
Identifier: DOID:529
Synonyms: blepharospasms
Parent terms: is a focal dystonia; is a eyelid disease
Child terms with annotated genes: Parkinson's disease 15 (1); Benign Essential Blepharospasm (1)
